# malate synthase activity

Organism: Homo sapiens
Source: Gene Ontology annotations
Aspect: molecular function
Evidence codes: IDA direct assay; IEA electronic annotation

Catalysis of the reaction: acetyl-CoA + glyoxylate + H2O = (S)-malate + CoA + H+.

Genes annotated directly (1):
- CLYBL (citramalyl-CoA lyase): enables, IDA PMID:24334609; IDA PMID:29056341; IEA

Identifier: GO:0004474
Parent terms: is a acyltransferase activity, acyl groups converted into alkyl on transfer
